cellular response to zinc ion
Gallus gallus, Gene Ontology annotations

Any process that results in a change in state or activity of a cell (in terms of movement, secretion, enzyme production, gene expression, etc.) as a result of a zinc ion stimulus.

Identifier: GO:0071294
Synonyms: cellular response to zinc
Parent terms: is a response to zinc ion; is a cellular response to metal ion
Aspect: biological process
Evidence codes: IBA biological aspect of ancestor; IEA electronic annotation; ISS sequence or structural similarity

Genes annotated directly (4):
- GLRA1 (glycine receptor alpha 1): involved in, IEA
- HVCN1 (hydrogen voltage gated channel 1): involved in, IEA; ISS
- MT3 (metallothionein 3): involved in, IBA
- MT4 (metallothionein 4): involved in, IBA
